Organism: Danio rerio
Source: Alliance of Genome Resources disease annotations
Evidence codes: IEA electronic annotation

Associated genes (3):
- kdr (kinase insert domain receptor (a type III receptor tyrosine kinase)): implicated via orthology, IEA based on Kdr (Rno) | marker via orthology, IEA based on KDR (Hsa)
- vegfaa (vascular endothelial growth factor Aa): marker via orthology, IEA based on Vegfa (Rno)
- vegfab (vascular endothelial growth factor Ab): marker via orthology, IEA based on Vegfa (Rno)

Disease: adhesions of uterus
A uterine disease that is characterized by the presence of scar tissue which attaches the uterus to another structure.
Identifier: DOID:13812
Synonyms: band of uterus; intrauterine adhesions; intrauterine synechiae
Parent terms: is a uterine disease
